SCFD1
Homo sapiens, Harmonizome dataset Pathway Commons Protein-Protein Interactions

sec1 family domain containing 1.  (NCBI Entrez Gene Database, 23256)

Link: http://www.ncbi.nlm.nih.gov/gene/23256
Set type: interacting protein
Association: protein-protein associations from low-throughput or high-throughput protein-protein interaction data
Measurement: association by data aggregation

Genes (705):
SLC3A2, GRIPAP1, GNPAT, CSNK1A1, MED15, DNAJA3, MED25, B3GNT1, GOLPH3, DCTN2, BAZ1B, HSP90AA1, ARFGEF2, VAMP7, SUMO2, PLEC, SEPTIN10, SNX2, MRPL40, RAB6A, HAX1, EPHX1, CAB39, ILF2, HSPA6,
DNM2, RAB33B, TOM1, SEPTIN7, WASHC2A, SUCLA2, DGKQ, ANXA11, FRMPD3, GPAT4, RASL11A, VPS25, IQGAP2, DNMBP, PDCD6, SNX12, ATP6V1C1, RAB19, RPL3, TNPO1, LRRK2, PDCD6IP, VAPA, MED17, SMC3,
LAMP1, XPO7, WASF2, AP2B1, KIF5B, SEC61A1, PYCR2, USP22, RAB8A, RPN1, PPP1CB, AKAP8, STT3A, SCP2, TUBA1B, VAV2, TOMM70, HECTD1, CTNNB1, PTOV1, TPX2, STX8, LETM1, SEPTIN9, HSPA1B,
PPT1, VPS35, SNAP23, KIF2A, ALDH3A2, ARHGAP35, ZFYVE1, RAPGEF4, SNX5, SCAMP2, GNAI2, OGDH, NOP58, EPS8L2, RAD23B, SLC25A3, ANXA3, HTT, FGD4, RHOT1, DGKK, RAB4A, STX3, HSPA9, VPS33B,
COPE, NSF, HUWE1, YWHAB, ARF4, AKT1S1, SEPTIN11, BCAP29, STOML2, PLA2G4A, RABAC1, AIFM1, MTDH, DYNC1LI2, VTI1B, YWHAZ, RAB10, RANGAP1, CHD4, EMD, NIBAN2, CLPTM1, STARD10, MED16, EXOC5,
HOOK3, COPB2, JAK1, CDK1, RHOA, AP3D1, CLTC, VAMP3, VIPAS39, PIN1, RAB14, CHMP2A, PHB1, MRPL15, GLYR1, PKN2, ERGIC1, FNBP1L, VPS4A, ZWINT, CYB5R3, ATP6V1D, COPB1, ELMO3, TXLNA,
MED8, DYNC1I2, NAPG, AGO1, NCLN, VIM, ANXA9, STXBP2, MAD2L1, ARL2, EXOC4, TLN2, SLC25A46, ATAD3A, SNAP29, ACAP2, PLEKHG3, MED4, TRIP13, GBF1, GOSR2, CLPX, RAB21, RAB11B, SEC23A,
RAB5B, TJP1, SWAP70, SNX4, CAD, CNPY3, SMC4, NDUFS3, CAPRIN1, STAM, ARCN1, TUFM, FANCD2, SMAD2, RBX1, ABR, SPAG5, ATP6V0D1, PLIN3, CCDC50, PGRMC2, SCAMP3, ATP6V1E1, USH1C, ACSL3,
MED12, PRKCD, DNAJB12, PTPN1, CKAP5, MED29, XPO5, SYK, NSDHL, MED14, CUL5, SEPTIN2, APMAP, NCAPG, HSPA8, ATP6V1C2, EIF2B3, MYO7B, KLHDC2, AGO2, SPECC1L, URGCP, AUP1, CDK5, RAB9A,
PPP2CA, NUP93, ATP5PO, MTOR, MED24, TMED9, ERLIN1, PLEKHF2, MTX1, TNFAIP8, TMX1, RDH11, OSBPL8, PRAF2, KAT5, IQGAP3, SRPRB, DHRS7, SDF4, GSK3B, STAU1, MAP2K4, HACD3, VCP, PLA2G4B,
LRCH4, IST1, HCFC1, TRRAP, NUP210, TRAPPC3, SNX13, RAC1, RAP1GDS1, PRKAB1, STXBP3, DOCK1, UBC, ATP5PB, ERLIN2, VTI1A, PTGES2, ATG7, MED23, SNX1, EPRS1, MAPKAPK3, RHEB, GOLIM4, HM13,
NUDC, DKKL1, LRP10, ARL1, CANX, ZWILCH, SYNE2, TBC1D4, HSPD1, SEPTIN8, PPBP, ATP2A2, SCARB2, ANXA2, DCTN3, LGMN, SIGMAR1, XPO1, RABEP1, EHD4, AGPS, VCL, NLRX1, NUP205, BET1,
ATP6V1H, RAB23, AFG3L2, ATM, ATP2B4, CENPV, RAB7A, CPNE1, ATP6V1A, RINT1, STX4, SEL1L, KIFC1, PPP5C, SEC31A, SYNJ2BP, EIF2B2, COPA, CLPB, GOLGA2, CERS1, STAG1, GNAI3, ANXA5, AKAP8L,
TRAFD1, ATP5F1B, PIK3R1, CADPS2, RAB17, EXOC7, CCNC, PLEKHA2, AP1G1, FLOT1, ARFGEF1, POLR2A, PSEN1, SAR1A, CHMP1A, EPHA2, CHMP1B, OSBPL10, PPP6C, SCAMP1, RUVBL1, FAF2, LRRC59, LGR5, RANBP1,
RAP2B, GDI2, RACK1, ATP5F1C, PHGDH, PPP1CA, RAB3GAP1, GNA11, PLEK2, BLOC1S6, SNX14, DYNC1LI1, TAP2, KIF1A, LMO7, TRIM24, ACSL1, YWHAG, NDUFS2, ECSIT, PGRMC1, VPS36, ARAP1, CDIPT, TUBA1C,
ATR, RTN4, TRIM28, MVP, ASPSCR1, UCHL3, TM9SF1, GPRC5A, WASL, TTI1, RDH13, MPV17, TJP2, SRPK1, STAMBPL1, USP9X, TLN1, CNN2, KLC1, EIF2B5, EHD1, SMC1A, NRAS, CDK19, NUP50,
PSMC6, SLC30A9, AP1M2, WRNIP1, SCO2, VAT1, VASP, HLA-C, MAPK7, COG7, NAPA, CLTA, DNAJA2, RAP1A, RAB43, TAP1, PIK3C2B, CDC5L, SRP68, MAPK8, GAA, GNAS, DLST, BCAP31, CHD3,
OSBP, GNB1, ACOT11, SACM1L, GLUD1, KIF4A, STEAP3, DNAJA1, SHB, TRAPPC4, HEATR1, PRKDC, RTN3, DHCR7, RAB5A, VTA1, PRKAG1, RAB13, VPS37B, ATP6V0A1, SCFD2, PDS5B, ERGIC3, MYH9, SPTLC2,
STX18, PPP4R3A, XPOT, ADAM10, TBC1D15, RAB2A, EPB41L2, RSF1, TAGLN2, IPCEF1, CALR, STX16, CPNE3, RAB5C, USO1, VPS29, TFRC, GCN1, SOX2, AIDA, CYP51A1, MED27, YWHAQ, VPS28, PTK2,
ATP1B3, VPS51, VPS18, ATP6V1B2, ANXA1, UHRF1, PRKAR2A, PLEKHH1, BLOC1S5, SKP1, CIP2A, UNC93B1, STX6, CDC42, EXOC8, NRBP1, COPZ1, EXOC2, ADRM1, LPCAT1, SLC25A33, HADHA, NIPSNAP1, SCCPDH, ZW10,
PPM1A, ANXA7, ESYT1, SLC25A5, AGK, ASAH1, PTP4A1, TUBB4B, ATG5, MED13, TXLNG, KIF20B, ANXA6, RRAS2, TEC, STAT1, RANBP17, MON2, CISD2, RABL3, HNF4A, SPTLC1, ATP1A1, TMEM161A, MRPL13,
DOCK6, STAT3, SLC7A5, RABL6, VAMP8, KPNA2, SNF8, STX12, MRPL32, PITPNB, COPG1, MAPK8IP3, VAMP2, EIF2B4, HSP90AB1, EPS8L3, ANXA4, CHP1, DDB1, CHMP5, GDPD1, USP8, EPS8, MAPRE1, TRAP1,
PDS5A, NOMO1, BCCIP, ARL8A, SNPH, ZFPL1, COG8, SRP72, SEPTIN14, SNX3, HSD17B12, RPS6KA5, TP53BP2, CASK, APPBP2, YWHAE, ULK3, EXOC3, MRPL49, ATP6V1G1, DDX20, PITPNA, PLS1, DUSP3, XPO4,
RAB35, CSNK2A2, ARL6IP1, LIN7C, PIKFYVE, FAR1, LMBR1, VPS26A, HOOK1, AHNAK, DIDO1, TBCD, PLEKHA5, MAP2K3, TM9SF4, BAZ1A, MARK2, AP2A1, SPTBN1, BIN1, STX17, MOGS, GIGYF2, STX5, SGK3,
DYNC1H1, ARF1, MDN1, ARHGAP8, COG3, RMND1, CLCC1, IPO8, VPS16, KLC4, EIF2D, MAPK14, MED20, COMT, ARL8B, RAB11A, VAC14, RFC3, MED9, XRN2, GRB2, RIMS1, UNC45A, GNAI1, DIAPH1,
CCND1, EXOC6, STARD5, VPS33A, SMC2, IPO7, KLC2, ARHGEF10L, ILKAP, RALA, FDFT1, PHB2, CTNND1, DPM1, NSMCE3, DOCK5, VAPB, RACGAP1, MCM2, SMAD4, RSU1, IQGAP1, ANKRD11, GOSR1, ACTN4,
LRPPRC, YME1L1, ESYT2, RALB, COG4, CDC42BPB, RIF1, POLR2B, LMAN2, RAB1A, DST, STX7, PLEKHA7, SEC61B, HGS, MED13L, ACSL4, TIMM50, PGAM5, RAN, ATP6V0C, DDOST, TOR1AIP1, EIF2B1, MAPK3,
GOPC, MED26, CSTF1, RHOT2, PDCD4, COMMD3, SEC22B, MAPK1, FLNB, PPP1R7, USE1, RAI14, UBE3C, ATP5F1A, MYOF, CACYBP, RPL14, RAB18, SFT2D3, STT3B, DHRS7B, CDK4, EXOC1, ATAD3B, VPS4B,
TMED10, PKP1, PPP1R9B, MOSPD2, CFL1
